Organism: Homo sapiens
Source: miEAA, GO Annotations indirect mature

microRNAs (76):
- hsa-let-7a-5p
- hsa-let-7b-5p
- hsa-let-7c-5p
- hsa-let-7d-5p
- hsa-let-7e-5p
- hsa-let-7f-5p
- hsa-let-7g-5p
- hsa-let-7i-5p
- hsa-miR-103a-3p
- hsa-miR-10a-5p
- hsa-miR-10b-5p
- hsa-miR-124-3p
- hsa-miR-1245a
- hsa-miR-1247-5p
- hsa-miR-1250-3p
- hsa-miR-126-5p
- hsa-miR-1294
- hsa-miR-136-3p
- hsa-miR-1470
- hsa-miR-153-5p
- hsa-miR-17-3p
- hsa-miR-202-3p
- hsa-miR-204-5p
- hsa-miR-221-3p
- hsa-miR-24-3p
- hsa-miR-2467-5p
- hsa-miR-26b-5p
- hsa-miR-3188
- hsa-miR-320a-3p
- hsa-miR-324-3p
- hsa-miR-331-5p
- hsa-miR-339-5p
- hsa-miR-3688-5p
- hsa-miR-378a-3p
- hsa-miR-3919
- hsa-miR-3975
- hsa-miR-4316
- hsa-miR-4458
- hsa-miR-4469
- hsa-miR-4471
- hsa-miR-4500
- hsa-miR-4641
- hsa-miR-4649-3p
- hsa-miR-4667-3p
- hsa-miR-4677-3p
- hsa-miR-4678
- hsa-miR-4756-3p
- hsa-miR-4795-3p
- hsa-miR-484
- hsa-miR-485-5p
- hsa-miR-5002-3p
- hsa-miR-5692a
- hsa-miR-615-3p
- hsa-miR-618
- hsa-miR-6513-3p
- hsa-miR-655-5p
- hsa-miR-6732-3p
- hsa-miR-6750-5p
- hsa-miR-6758-5p
- hsa-miR-6793-3p
- hsa-miR-6807-5p
- hsa-miR-6822-5p
- hsa-miR-6830-5p
- hsa-miR-6843-3p
- hsa-miR-6848-3p
- hsa-miR-6856-5p
- hsa-miR-6884-5p
- hsa-miR-7113-3p
- hsa-miR-7155-3p
- hsa-miR-744-5p
- hsa-miR-8059
- hsa-miR-8079
- hsa-miR-885-3p
- hsa-miR-891a-3p
- hsa-miR-93-5p
- hsa-miR-98-5p

microRNA set: planar cell polarity pathway involved in neural tube closure (GO:0090179)
